# MAPKAPK2 (MAPK activated protein kinase 2)

Organism: Homo sapiens
Source: KEA3, The Kinase Library library
Content: substrates predicted from peptide-array kinase motifs

Predicted substrates (738):
AAK1, ABCC1, ABI1, ABLIM1, ABLIM3, ACIN1, ACTR8, ADCY5, ADCY6, ADNP2, AFDN, AHNAK, AIDA, AKAP10, AKAP12, AKAP13, ALDH1A3, ALDH7A1, ALKBH5, ALOX5, ALPK2, AMPD2, ANKRD11, ANKRD33B, ANKRD34A,
ANKS1A, ANLN, APBA1, APBB2, APC, APOBR, ARHGAP11A, ARHGAP21, ARHGAP23, ARHGAP29, ARHGEF11, ARHGEF12, ARHGEF18, ARHGEF2, ARHGEF26, ARHGEF5, ATAD2B, ATAD3A, ATF7IP, ATG2B, ATOSB, ATP2B1, ATP8A2, ATXN1, ATXN2,
ATXN2L, BABAM1, BBX, BCAS1, BCL2L14, BCL7A, BCORL1, BECN1, BEGAIN, BICDL2, BIN2, BLNK, BLTP1, BMP2K, BOD1L1, BRAF, BRCA2, BRD1, BRWD1, C2CD5, CACNA1H, CALCOCO1, CAMSAP1, CAMSAP2, CASKIN2,
CBARP, CBX4, CCDC6, CCDC80, CCNF, CCNT1, CCSAP, CD163L1, CD22, CD74, CDC25A, CDC25C, CDK11A, CDK11B, CDK12, CDK17, CDKL5, CDKN1A, CECR2, CELSR3, CEP131, CEP135, CEP170, CEP250, CEP295,
CEP57, CEP72, CEP89, CFAP410, CFTR, CGNL1, CHD1, CHD2, CHD4, CHD6, CHD8, CHMP1A, CHRM3, CIT, CLIC6, CLK1, CLK3, CLK4, CLTA, CLVS2, CMYA5, CNOT12, COPS6, CORO7, CRTC3,
CSF2RB, CTAGE15, CTAGE4, CTAGE6, CTAGE8, CTAGE9, CTCF, CTDP1, CTDSPL2, CTF1, CTNNB1, CTNND1, CTNND2, CTR9, CTTNBP2, CUX1, DAB2IP, DCAF1, DCP1B, DDRGK1, DDX10, DDX20, DENND2B, DENND4A, DENND4C,
DFFA, DGKZ, DHX34, DHX57, DISP2, DIXDC1, DLGAP1, DLGAP4, DNAJC7, DNMBP, DNMT1, DOCK7, DOCK8, DOK1, DONSON, DOT1L, DRD3, DRD4, DSP, DST, DTNBP1, DVL2, DYNC1I1, EEF1G, EHBP1,
EHBP1L1, EIF4B, EIF4ENIF1, ELFN2, ELL, ENAH, EPB41, EPB41L4A, EPPK1, EPS8, EPS8L2, EPS8L3, ERBIN, ERRFI1, ESR1, ESYT1, ETHE1, ETV1, EVL, EXPH5, FAM117B, FAM193A, FAM53A, FBH1, FBP1,
FBXO41, FBXW7, FGD1, FGFR3, FGFR4, FHIP1B, FIP1L1, FKBP15, FLII, FLNA, FMNL1, FNIP1, FOXO1, FOXO3, FOXO4, FRAT1, FRMD8, FRS2, FTSJ3, GAK, GALNT5, GANAB, GARRE1, GAS2L1, GCOM1,
GEMIN4, GGT7, GIGYF1, GIGYF2, GIT2, GOLGA3, GOLGA5, GPATCH8, GPBP1, GPBP1L1, GPR174, GPRIN1, GPRIN3, GPSM1, GRIN2A, GRIN2B, GRIP1, GRIP2, GSK3A, GTF2F1, GTPBP4, HCFC2, HDAC4, HEATR6, HECTD1,
HECW2, HEXIM2, HIVEP1, HIVEP2, HIVEP3, HMGN1, HNF4A, HNRNPA0, HNRNPA1, HNRNPA1L2, HNRNPA3, HNRNPL, HOMER3, HOXB6, HPS5, HRC, HSD17B11, HSPA9, HSPB1, IFT54, IL1RAP, ILDR1, ILKAP, INAVA, ING5,
INO80, INPP5D, INPP5E, INTS1, IRF2BP2, IRF2BPL, IRF3, IRS1, IRS2, IRS4, IRX2, IRX5, ISYNA1, ITGA6, ITGB4, ITPKB, IWS1, JPH3, JPT1, KANK2, KANSL1, KAT6A, KATNIP, KCNMA1, KCNN2,
KCNQ1, KDM2B, KIAA1210, KIAA1614, KIAA1671, KIAA1755, KIF1C, KIF21A, KIF23, KMT2D, KNSTRN, KSR1, KSR2, LAD1, LARP1, LARP1B, LARP7, LASP1, LATS2, LEMD2, LIMCH1, LIN9, LMNA, LMO7, LMOD1,
LRCH2, LRP4, LRRC41, LRRC8A, LSP1, LYAR, LYL1, LYST, MACF1, MAD1L1, MAFF, MAGEA1, MAP2, MAP3K2, MAP3K3, MAP3K4, MAP3K5, MAP3K6, MAP7D1, MAPT, MARVELD3, MAST2, MAST4, MBP, MCF2L,
MCM8, MDC1, MDM2, MED1, MED24, MEPCE, METTL22, MFAP1, MFF, MIA2, MICAL3, MIDEAS, MIER1, MINDY4, MKI67, MKNK1, MLXIP, MLXIPL, MOCS3, MPIG6B, MS4A1, MSL2, MSN, MTFR1, MTMR7,
MTSS2, MTUS1, MTUS2, MUC16, MVB12A, MVD, MYBBP1A, MYBL1, MYCBP2, MYCT1, MYH15, MYLK, MYO1C, MYO1E, MYO5A, MYO5B, MYOM3, MYOT, MYRIP, N4BP1, NAB1, NAV1, NAV2, NAV3, NCAPD3,
NCBP1, NCK1, NCKIPSD, NCOA2, NCOA6, NCOA7, NCOR1, NEDD4, NELFE, NFATC2, NFATC3, NFATC4, NFIX, NFKB2, NIFK, NIPBL, NKD1, NKD2, NKRF, NOSIP, NR2C1, NR3C1, NSD3, NSUN2, NSUN5,
NT5C, NUP98, OBSCN, OPRM1, ORAI1, OSBPL3, OSBPL5, PAG1, PAK2, PALLD, PALM2AKAP2, PARD3, PARD3B, PARG, PARP8, PAXBP1, PCF11, PCGF6, PCIF1, PCLO, PCNX1, PDAP1, PDCD4, PDE1B, PDZD2,
PEA15, PEX1, PEX5L, PFAS, PFKFB3, PHC3, PHETA1, PHF24, PHF3, PHF8, PHKB, PHLPP2, PHRF1, PI4KA, PIGR, PIK3C2B, PIP5K1C, PITPNM3, PKP1, PKP3, PLCB3, PLEC, PLEKHA1, PLEKHA3, PLEKHG3,
PLPP7, PLRG1, PNN, PNPLA6, PNPLA7, POLA2, POLR2M, POLR3C, PPFIBP1, PPFIBP2, PPME1, PPP1R12A, PPP1R12B, PPP1R13L, PPP1R9B, PPP2R3A, PPP2R5C, PRAG1, PRAM1, PRICKLE2, PRKAG3, PRKAR1B, PRKAR2A, PROSER2, PROX1,
PRP4K, PRPF38B, PRR36, PRRC2B, PRRC2C, PRRG4, PSRC1, PTGFRN, PTPDC1, PTPN7, PTPRN2, PWWP2B, PXK, PYGB, PYGL, PYGM, R3HDM1, RAB11FIP5, RAB44, RABEP1, RABGEF1, RAF1, RALA, RALGAPA1, RARA,
RARG, RASAL2, RASAL3, RASD2, RASGRP2, RB1CC1, RBM17, RBM27, RBM34, RBM5, RCSD1, RECQL4, REM2, REPS1, REPS2, RFTN1, RHBDF1, RHBDF2, RICTOR, RIMS1, RIPK1, RIPOR2, RMI1, RNF168, RNFT2,
RPH3A, RPL27A, RRAD, RREB1, RSBN1, RSF1, RSRC2, RTKN, RTN2, RTN3, RTN4, SACK1G, SALL3, SAMD4A, SAMHD1, SAMSN1, SAP30, SAP30L, SASH1, SASH3, SAXO6, SBK3, SCAF1, SCLT1, SCML4,
SCRIB, SECISBP2L, SENP7, SETD2, SFSWAP, SFT2D1, SGIP1, SHANK1, SHANK3, SHC3, SHROOM1, SHROOM2, SIK2, SIPA1, SIPA1L1, SIPA1L2, SKP2, SLC39A6, SLC39A7, SLC41A3, SLC9A1, SLC9A7, SMCHD1, SMTNL2, SNIP1,
SNRK, SNTA1, SNX33, SORBS1, SORBS2, SOWAHA, SOX13, SOX9, SPATA2L, SPATA31G1, SPEG, SPIRE1, SPN, SPP2, SPR, SPRED2, SPTBN4, SRGAP2, SRRM1, SRRM2, SRSF10, SSH1, SSH3, STIMATE, STIMATE-MUSTN1,
STK11IP, STON2, STYXL2, SVIL, SYDE1, SYN1, SYNE1, SYNE2, SYNJ1, SYNPO2L, SYNRG, SZT2, TACC2, TAF15, TAF7, TASOR, TBC1D2, TBC1D25, TBC1D30, TBC1D4, TBC1D9B, TCEA1, TCF12, TCF20, TCOF1,
TDRD3, TESK2, TESPA1, TEX2, TFAP2A, TH, THEMIS2, THOC2, THRAP3, TJP1, TJP2, TJP3, TMEM120B, TMEM163, TMEM200A, TMEM230, TMEM237, TNFRSF11A, TNIK, TNRC18, TNS3, TOP2A, TOPORS, TOR1AIP1, TP53BP2,
TRA2B, TRAF6, TRAFD1, TRERF1, TRIM33, TROAP, TRPM7, TRRAP, TSC2, TSR3, TTC3, TTC4, TULP4, TUT1, TVP23B, TWIST1, UBA1, UBASH3B, UBE2E3, UBE2J1, UBN1, UBN2, UBR5, UCK1, UCK2,
UHRF1, URI1, USP24, USP34, USP36, USP37, USP6NL, USP8, UTP18, UTRN, UVRAG, VASP, VCPIP1, VSIR, WBP1L, WDFY3, WDR37, WDR62, WT1, XPC, XPO1, YAP1, ZBTB11, ZC3H13, ZC3H14,
ZC3H18, ZDHHC5, ZFC3H1, ZFYVE9, ZNF318, ZNF337, ZNF462, ZNF507, ZNF592, ZNF629, ZNF687, ZSCAN29, ZZZ3
